Decreased antigen-specific T cell proliferation
Homo sapiens, Human Phenotype Ontology gene annotations

Impaired proliferation and expansion of a T cell population following activation by an antigenic stimulus.

Identifier: HP:0031402
Synonyms: Antigen-specific T cell proliferation defect; Impaired activated T cell proliferation; Impaired Ag-specific T cell proliferation; Reduced antigen-specific T cell proliferation
Parent terms: is a Abnormal T cell proliferation; is a Impaired antigen-specific response

Genes with this phenotype in their diseases (11):
- CARD11 (caspase recruitment domain family member 11): severe combined immunodeficiency due to CARD11 deficiency (OMIM:615206, 1/1)
- CTPS1 (CTP synthase 1): combined immunodeficiency due to CTPS1 deficiency (OMIM:615897, 3/3)
- DOCK2 (dedicator of cytokinesis 2): DOCK2 deficiency (OMIM:616433, 1/5)
- LCP2 (lymphocyte cytosolic protein 2): immunodeficiency 81 (OMIM:619374, 1/1)
- MAN2B2 (mannosidase alpha class 2B member 2): Congenital disorder of glycosylation, type 1EE (OMIM:621140, 1/1)
- NSMCE3 (NSE3 component of SMC5/6 complex): lung disease, immunodeficiency, and chromosome breakage syndrome; (OMIM:617241)
- PGM3 (phosphoglucomutase 3): PGM3-CDG (ORPHA:443811, frequent)
- RAG1 (recombination activating 1): T-B-NK+  severe combined immunodeficiency due to complete RAG1/2 deficiency (ORPHA:331206, frequent)
- RAG2 (recombination activating 2): T-B-NK+  severe combined immunodeficiency due to complete RAG1/2 deficiency (ORPHA:331206, frequent)
- RFXANK (regulatory factor X associated ankyrin containing protein): MHC class II deficiency 2 (OMIM:620815, 1/1)
- RNF31 (ring finger protein 31): immunodeficiency 115 with autoinflammation (OMIM:620632, 2/2)
